# Keratoderma hereditarium mutilans with ichthyosis ORPHA:79395

Organism: Homo sapiens
Source: Enrichr library Orphanet Augmented 2021
Set type: genes associated with a disease
Resource: http://www.orphadata.org/

Genes (101):
AADACL2, ASPRV1, BPIFC, CALML3, CALML5, CARD18, CASP14, CDSN, CERS3, CLEC2A, CRCT1, DCD, DEFB103A, DEFB103B, DSC1, DSG1, FAM25A, FAM25BP, FAM25C, FAM25G, FLG2, FOXN1, FRG2HP, HS3ST6, IL36RN,
IL37, IL38, IVL, KCNJ18, KLK5, KLK9, KPLCE, KPRP, KRT1, KRT10, KRT14, KRT2, KRT25, KRT31, KRT6B, KRT6C, KRT71, KRT77, KRT78, KRTDAP, LCE1A, LCE1B, LCE1C, LCE1D, LCE1E,
LCE1F, LCE2A, LCE2B, LCE2C, LCE2D, LCE3A, LCE3C, LCE3D, LCE3E, LCE4A, LCE5A, LCE6A, LGALS7, LGALS7B, LIPK, LIPM, LORICRIN, LY6D, LY6G6C, MT4, MUCL1, NCCRP1, NEU2, PGLYRP3, PGLYRP4,
PLA2G2F, PLA2G4E, PSAPL1, PSORS1C2, RNASE7, RPTN, S100A7, S100A7A, SACK1C, SBSN, SCGB2A2, SDR9C7, SERPINA12, SERPINB12, SERPINB13, SLC39A2, SLURP1, SPRR1A, SPRR1B, SPRR2B, SPRR2D, SPRR2E, SPRR2G, SPRR4, TMPRSS11F,
WFDC5
